GO term: thyrotropin-releasing hormone receptor binding
Species: Homo sapiens
Database: Gene Ontology annotations
Description: Binding to a receptor for thyrotropin-releasing hormone, a tripeptide hormone that is produced by the hypothalamus and stimulates the release of thyroid-stimulating hormone (TSH) and prolactin by the anterior pituitary.
Identifier: GO:0031531
Synonyms: thyrotropin releasing hormone receptor binding
Parent terms: is a G protein-coupled receptor binding; is a peptide hormone receptor binding
Aspect: molecular function
Evidence codes: IBA biological aspect of ancestor; IDA direct assay; IMP mutant phenotype; IPI physical interaction

Genes annotated directly (3):
- PSMC5 (proteasome 26S subunit, ATPase 5): enables, IPI with THRB PMID:7870181
- GPHB5 (glycoprotein hormone subunit beta 5): enables, IMP PMID:12045258
- GPHA2 (glycoprotein hormone subunit alpha 2): enables, IMP PMID:12045258; IBA

Complexes and other annotated entities (1):
- Thyrostimulin thyroid-stimulating hormone complex: enables, IDA PMID:12045258
